# arketamine

Organism: Homo sapiens
Source: Probes & Drugs

Targets (7):
- GRIN3B (glutamate ionotropic receptor NMDA type subunit 3B): biochemical pActivity 5.63
- GRIN2C (glutamate ionotropic receptor NMDA type subunit 2C): biochemical pActivity 5.63
- GRIN3A (glutamate ionotropic receptor NMDA type subunit 3A): biochemical pActivity 5.63
- GRIN2B (glutamate ionotropic receptor NMDA type subunit 2B): biochemical pActivity 5.63
- GRIN1 (glutamate ionotropic receptor NMDA type subunit 1): biochemical pActivity 5.63
- GRIN2A (glutamate ionotropic receptor NMDA type subunit 2A): biochemical pActivity 5.63
- GRIN2D (glutamate ionotropic receptor NMDA type subunit 2D): biochemical pActivity 5.63
